microRNA set: FOPNL
Species: Homo sapiens
Database: miEAA, miRTarBase mature

microRNAs (57):
- hsa-miR-650
- hsa-miR-6513-5p
- hsa-miR-92b-3p
- hsa-miR-3688-3p
- hsa-miR-450a-1-3p
- hsa-miR-6124
- hsa-miR-7106-5p
- hsa-miR-548c-3p
- hsa-miR-3689b-3p
- hsa-miR-4793-3p
- hsa-miR-17-5p
- hsa-miR-7703
- hsa-miR-6785-5p
- hsa-miR-150-5p
- hsa-miR-3925-3p
- hsa-miR-4537
- hsa-miR-4738-5p
- hsa-miR-508-5p
- hsa-miR-6779-5p
- hsa-miR-3148
- hsa-miR-3689c
- hsa-miR-363-3p
- hsa-miR-6499-3p
- hsa-miR-455-3p
- hsa-miR-5186
- hsa-miR-1228-3p
- hsa-miR-32-5p
- hsa-miR-1273h-5p
- hsa-miR-6788-5p
- hsa-miR-30b-3p
- hsa-miR-4694-3p
- hsa-miR-887-5p
- hsa-miR-149-5p
- hsa-miR-34a-3p
- hsa-miR-1827
- hsa-miR-6516-5p
- hsa-miR-92a-3p
- hsa-miR-25-3p
- hsa-miR-6780a-5p
- hsa-miR-4728-5p
- hsa-miR-4756-3p
- hsa-miR-1910-3p
- hsa-miR-3612
- hsa-miR-1301-3p
- hsa-miR-1273h-3p
- hsa-miR-7977
- hsa-miR-149-3p
- hsa-miR-3689a-3p
- hsa-miR-1227-3p
- hsa-miR-6883-5p
- hsa-miR-30c-2-3p
- hsa-miR-6511a-5p
- hsa-miR-6799-5p
- hsa-miR-30c-1-3p
- hsa-miR-4252
- hsa-miR-3678-3p
- hsa-miR-367-3p
